inflammatory bowel disease 12
Caenorhabditis elegans, Alliance of Genome Resources disease annotations

An inflammatory bowel disease that has material basis in variation in the chromosome region 3p21.3.

Identifier: DOID:0110887
Synonyms: IBD12
Parent terms: is a monogenic disease; is a inflammatory bowel disease
Evidence codes: IEA electronic annotation

Associated genes (1):
- gpa-16 (Guanine nucleotide-binding protein alpha-16 subunit): implicated via orthology, IEA based on Gnai2 (Mmu)
